Set: HP_PERIFOVEAL_RING_OF_HYPERAUTOFLUORESCENCE
Species: Homo sapiens
Database: MSigDB 2026.2.Hs, Human Phenotype Ontology
Description: Perifoveal ring of hyperautofluorescence
Exact source: HP:0030629

Members (22):
- AIRE (autoimmune regulator)
- CFH (complement factor H)
- CFI (complement factor I)
- CLN3 (CLN3 lysosomal/endosomal transmembrane protein, battenin)
- EFEMP1 (EGF-like fibulin extracellular matrix protein 1)
- FDXR (ferredoxin reductase)
- FSD1L (fibronectin type III and SPRY domain containing 1 like)
- GUCA1A (guanylate cyclase activator 1A)
- GUCY2D (guanylate cyclase 2D, retinal)
- IDH3G (isocitrate dehydrogenase (NAD(+)) 3 non-catalytic subunit gamma)
- IFT172 (intraflagellar transport 172)
- KLHL7 (kelch like family member 7)
- MFSD8 (major facilitator superfamily domain containing 8)
- PROM1 (prominin 1)
- PRPF31 (pre-mRNA processing factor 31)
- PRPF8 (pre-mRNA processing factor 8)
- PRPH2 (peripherin 2)
- RAX2 (retina and anterior neural fold homeobox 2)
- TBC1D32 (TBC1 domain family member 32)
- TLCD3B (TLC domain containing 3B)
- TTLL5 (tubulin tyrosine ligase like 5)
- UBAP1L (ubiquitin associated protein 1 like)
